abnormal cell cycle arrest at mitotic G2/M phase transition during glucose starvation
Schizosaccharomyces pombe, PomBase single-locus phenotype annotations

A cellular process phenotype in which progression through mitotic cell cycle arrest at the mitotic G2/M phase transition occurs abnormally when the cell is subject to glucose starvation.

Identifier: FYPO:0005335
Synonyms: abnormal cell cycle arrest at mitotic G2/M phase transition during glucose deprivation; abnormal cell cycle arrest in mitotic G2 phase during glucose depletion; abnormal mitotic cell cycle arrest at mitotic G2/M phase transition during glucose starvation
Parent terms: is a abnormally arrested mitotic cell cycle progression

Genes whose perturbation gives this phenotype (1):
- wee1 (protein kinase Wee1): wee1-50 (amino_acid_mutation, Not assayed or wild type, microscopy) PMID:26804466; wee1delta (deletion, microscopy) PMID:26804466
